Organism: Xenopus tropicalis
Source: Alliance of Genome Resources disease annotations
Evidence codes: IEA electronic annotation

Associated genes (1):
- igbp1 (immunoglobulin (CD79A) binding protein 1): implicated via orthology, IEA based on IGBP1 (Hsa)

Disease: corpus callosum agenesis-intellectual disability-coloboma-micrognathia syndrome
A syndromic X-linked intellectual disability characterized by agenesis of the corpus callosum, intellectual disability, ocular coloboma, micrognathia, sensorineural hearing loss, skeletal anomalies, and short stature that has material basis in mutation in the IGBP1 gene on chromosome Xq13.1.
Identifier: DOID:0060816
Synonyms: agenesis of corpus callosum with impaired intellectual development, ocular coloboma, and micrognathia; agenesis of corpus callosum with mental retardation, ocular coloboma and micrognathia; Graham-Cox syndrome; IGBP1-related condition; MENTAL RETARDATION, X-LINKED, SYNDROMIC 28; MRXS28
Parent terms: is a syndromic X-linked intellectual disability; is a coloboma; is a Agenesis of Corpus Callosum; is a Micrognathism
